microRNA set: arachidonic acid 14,15-epoxygenase activity (GO:0008404)
Species: Mus musculus
Database: miEAA, GO Annotations indirect mature

microRNAs (2):
- mmu-miR-370-3p
- mmu-miR-5046
